Disease: inflammatory bowel disease 14
Species: Homo sapiens
Database: Alliance of Genome Resources disease annotations
Description: An inflammatory bowel disease that has material basis in variation in the IRF5 gene on chromosome 7q32.
Identifier: DOID:0110895
Synonyms: IBD14
Parent terms: is a monogenic disease; is a inflammatory bowel disease
Evidence codes: IAGP association of genotype and phenotype

Associated genes (1):
- IRF5 (interferon regulatory factor 5): implicated, IAGP
